# Dysesthesia

Organism: Homo sapiens
Source: Human Phenotype Ontology gene annotations

Painful sensations elicited by a nonpainful cutaneous stimulus such as a light touch or gentle stroking over affected areas of the body. Sometimes referred to as hyperpathia or hyperalgesia. Often perceived as an intense burning, dyesthesias may outlast the stimulus by several seconds.

Genes with this phenotype in their diseases (23):
- PRNP (prion protein (Kanno blood group)): Gerstmann-Straussler-Scheinker syndrome (ORPHA:356, very frequent)
- CHST14 (carbohydrate sulfotransferase 14): Musculocontractural Ehlers-Danlos syndrome (ORPHA:2953, very frequent); Ehlers-Danlos syndrome, musculocontractural type 1 (OMIM:601776)
- FDXR (ferredoxin reductase): multiple mitochondrial dysfunctions syndrome 9B (OMIM:620887, 1/1)
- NKX6-2 (NK6 homeobox 2): NKX6-2-related autosomal recessive hypomyelinating leukodystrophy (ORPHA:527497)
- ABCD1 (ATP binding cassette subfamily D member 1): Adrenomyeloneuropathy (ORPHA:139399, occasional)
- SCN9A (sodium voltage-gated channel alpha subunit 9): Primary erythromelalgia (ORPHA:90026, occasional)
- GABRG2 (gamma-aminobutyric acid type A receptor subunit gamma2): Self-limited epilepsy with centrotemporal spikes (ORPHA:1945, occasional)
- SCN10A (sodium voltage-gated channel alpha subunit 10): episodic pain syndrome, familial, 2 (OMIM:615551, 3/3); Primary erythromelalgia (ORPHA:90026, occasional)
- ZFTA (zinc finger translocation associated): Ependymoma (ORPHA:251636, occasional)
- RNF170 (ring finger protein 170): autosomal dominant sensory ataxia 1 (OMIM:608984, 1/2)
- SPTLC2 (serine palmitoyltransferase long chain base subunit 2): neuropathy, hereditary sensory and autonomic, type 1C (OMIM:613640, 1/5)
- DKK1 (dickkopf Wnt signaling pathway inhibitor 1): Arnold-Chiari malformation type I (ORPHA:268882, frequent)
- ALDH4A1 (aldehyde dehydrogenase 4 family member A1): Hyperprolinemia type 2 (ORPHA:79101, occasional)
- PMP22 (peripheral myelin protein 22): Acute inflammatory demyelinating polyradiculoneuropathy (ORPHA:98916, frequent)
- FMR1 (fragile X messenger ribonucleoprotein 1): Fragile X-associated tremor/ataxia syndrome (ORPHA:93256, frequent)
- CST3 (cystatin C): autosomal dominant adult-onset leukodystrophy without amyloid angiopathy (OMIM:621214, 1/1)
- SCN11A (sodium voltage-gated channel alpha subunit 11): Primary erythromelalgia (ORPHA:90026, occasional)
- SDHA (succinate dehydrogenase complex flavoprotein subunit A): neurodegeneration with ataxia and late-onset optic atrophy (OMIM:619259, 1/2)
- NLRP3 (NLR family pyrin domain containing 3): Familial cold urticaria (ORPHA:47045, very frequent)
- SRPX2 (sushi repeat containing protein X-linked 2): Self-limited epilepsy with centrotemporal spikes (ORPHA:1945, occasional)
- GRIN2A (glutamate ionotropic receptor NMDA type subunit 2A): Self-limited epilepsy with centrotemporal spikes (ORPHA:1945, occasional)
- DSE (dermatan sulfate epimerase): Musculocontractural Ehlers-Danlos syndrome (ORPHA:2953, very frequent)
- PEX16 (peroxisomal biogenesis factor 16): peroxisome biogenesis disorder 8B (OMIM:614877, 1/4)

Identifier: HP:0012534
Synonyms: Dysaesthesia; Hyperalgesia; Hyperpathia
Parent terms: is a Abnormality of pain sensation
